Cell type: Ductal cell, Pancreas, Pancreatic Ductal Adenocarcinoma
Species: Mus musculus
Database: CellMarker 2.0
Cell Ontology: CL:0002079
Papers: ILC2s amplify PD-1 blockade by activating tissue-specific cancer immunity. Nature 2020 (PMID 32076273) | Cell of Origin Influences Pancreatic Cancer Subtype. Cancer discovery 2021 (PMID 34009137)
Tissue: Pancreas
Condition: Pancreatic Ductal Adenocarcinoma

Marker genes (1):
- CK19: experiment (PMID 32076273, 34009137)
